Organism: Homo sapiens
Source: MSigDB 2026.2.Hs, KEGG MEDICUS pathways

Members (70):
- AQR (aquarius intron-binding spliceosomal factor)
- BCAS2 (BCAS2 pre-mRNA processing factor)
- BUD13 (BUD13 spliceosome associated protein)
- BUD31 (BUD31 spliceosome associated protein)
- CASC3 (CASC3 exon junction complex subunit)
- CDC5L (cell division cycle 5 like)
- CRNKL1 (crooked neck pre-mRNA splicing factor 1)
- CTNNBL1 (catenin beta like 1)
- CWC15 (CWC15 spliceosome associated protein)
- CWC22 (CWC22 spliceosome associated protein)
- CWC25 (CWC25 spliceosome associated protein)
- CWC27 (CWC27 spliceosome associated cyclophilin)
- DHX16 (DEAH-box helicase 16)
- DHX38 (DEAH-box helicase 38)
- EFTUD2 (elongation factor Tu GTP binding domain containing 2)
- EIF4A3 (eukaryotic translation initiation factor 4A3)
- HSPA8 (heat shock protein family A (Hsp70) member 8)
- ISY1 (ISY1 spliceosome associated protein)
- MAGOH (mago homolog, exon junction complex subunit)
- MAGOHB (mago homolog B, exon junction complex subunit)
- MFAP1 (microfibril associated protein 1)
- PHF5A (PHD finger protein 5A)
- PLRG1 (pleiotropic regulator 1)
- PPIE (peptidylprolyl isomerase E)
- PPIH (peptidylprolyl isomerase H)
- PPIL1 (peptidylprolyl isomerase like 1)
- PRPF19 (pre-mRNA processing factor 19)
- PRPF38A (pre-mRNA processing factor 38A)
- PRPF6 (pre-mRNA processing factor 6)
- PRPF8 (pre-mRNA processing factor 8)
- RBM22 (RNA binding motif protein 22)
- RBM8A (RNA binding motif protein 8A)
- RBMX2 (RNA binding motif protein X-linked 2)
- RNF113A (ring finger protein 113A)
- RNU2-1 (RNA, U2 small nuclear 1)
- RNU5A-1 (RNA, U5A small nuclear 1)
- RNU5B-1 (RNA, U5B small nuclear 1)
- RNU6-1 (RNA, U6 small nuclear 1)
- SART1 (spliceosome associated factor 1, recruiter of U4/U6.U5 tri-snRNP)
- SF3A1 (splicing factor 3a subunit 1)
- SF3A2 (splicing factor 3a subunit 2)
- SF3A3 (splicing factor 3a subunit 3)
- SF3B1 (splicing factor 3b subunit 1)
- SF3B2 (splicing factor 3b subunit 2)
- SF3B3 (splicing factor 3b subunit 3)
- SF3B4 (splicing factor 3b subunit 4)
- SF3B5 (splicing factor 3b subunit 5)
- SF3B6 (splicing factor 3b subunit 6)
- SMU1 (SMU1 DNA replication regulator and spliceosomal factor)
- SNIP1 (Smad nuclear interacting protein 1)
- SNRNP200 (small nuclear ribonucleoprotein U5 subunit 200)
- SNRNP40 (small nuclear ribonucleoprotein U5 subunit 40)
- SNRPA1 (small nuclear ribonucleoprotein polypeptide A')
- SNRPB (small nuclear ribonucleoprotein polypeptides B and B1)
- SNRPB2 (small nuclear ribonucleoprotein polypeptide B2)
- SNRPD1 (small nuclear ribonucleoprotein D1 polypeptide)
- SNRPD2 (small nuclear ribonucleoprotein D2 polypeptide)
- SNRPD3 (small nuclear ribonucleoprotein D3 polypeptide)
- SNRPE (small nuclear ribonucleoprotein polypeptide E)
- SNRPF (small nuclear ribonucleoprotein polypeptide F)
- SNRPG (small nuclear ribonucleoprotein polypeptide G)
- SNW1 (SNW domain containing 1)
- TXNL4A (thioredoxin like 4A)
- U2AF1 (U2 small nuclear RNA auxiliary factor 1)
- U2AF2 (U2 small nuclear RNA auxiliary factor 2)
- UBL5 (ubiquitin like 5)
- WBP4 (WW domain binding protein 4)
- XAB2 (XPA binding protein 2)
- YJU2 (YJU2 splicing factor homolog)
- ZMAT2 (zinc finger matrin-type 2)

Gene set: KEGG_MEDICUS_REFERENCE_SPLICEOSOME_CATALYSIS_BRANCHING
Pathway Definition from KEGG: Bact == DHX38+YJU2+CWC25+ISY1 -- DHX16 -> B*complex == EJC -- CWC25+YJU2 -> Ccomplex. Spliceosome catalysis (branching). Pathway ID: N01972. Pathway type: Reference. Pathway class: nt06547 Spliceosome.
Exact source: N01972
